# Holliday junction resolvase complex

Organism: Xenopus laevis
Source: Gene Ontology annotations
Aspect: cellular component
Evidence codes: IEA electronic annotation

An endodeoxyribonuclease complex that resolves the 4-way DNA intermediates of a Holliday junction into two separate duplex DNA molecules. Can be branch-migration associated.

Genes annotated directly (3):
- eme1.L (essential meiotic structure-specific endonuclease 1 L homeolog): part of, IEA
- eme2.L (essential meiotic structure-specific endonuclease subunit 2 L homeolog): part of, IEA
- mus81.L (MUS81 structure-specific endonuclease subunit L homeolog): part of, IEA

Identifier: GO:0048476
Synonyms: resolvasome
Parent terms: is a endodeoxyribonuclease complex
